Disease: restrictive dermopathy
Species: Homo sapiens
Database: Alliance of Genome Resources disease annotations
Description: A skin disease characterized by thin, tightly adherent translucent skin with erosions at flexure sites, superficial vessels, typical facial dysmorphism, and generalized joint ankylosis. Prenatal signs may include intrauterine growth retardation, reduced fetal movements, polyhydramnios, and premature rupture of the membranes. Most infants die within the first week of life.
Identifier: DOID:0060762
Synonyms: fetal hypokinesia sequence due to restrictive dermopathy; hyperkeratosis-contracture syndrome; infantile restrictive dermopathy; lethal restrictive dermopathy; lethal tight skin contracture syndrome; tight skin contracture syndrome
Parent terms: is a Skin Abnormalities; is a Laminopathies; is a Contracture
Child terms with annotated genes: restrictive dermopathy 1 (1); restrictive dermopathy 2 (1)
Evidence codes: IAGP association of genotype and phenotype; IEA electronic annotation

Associated genes (3):
- FST (follistatin): implicated via orthology, IEA based on Fst (Mmu)
- SLC27A4 (solute carrier family 27 member 4): implicated via orthology, IEA based on Slc27a4 (Mmu)
- ZMPSTE24 (zinc metallopeptidase STE24): implicated via orthology, IEA based on STE24 (Sce) | implicated, IAGP PMID:16297189

Further genes annotated to more specific terms (1):
LMNA
